# ENTPD5

Organism: Homo sapiens
Source: miEAA, miRTarBase mature

microRNAs (64):
- hsa-miR-541-3p
- hsa-miR-30d-3p
- hsa-miR-6515-3p
- hsa-miR-6804-3p
- hsa-miR-455-3p
- hsa-miR-130b-5p
- hsa-miR-4695-5p
- hsa-miR-4753-3p
- hsa-miR-30e-3p
- hsa-miR-92a-2-5p
- hsa-miR-4487
- hsa-miR-30a-3p
- hsa-miR-6516-5p
- hsa-miR-4768-3p
- hsa-miR-297
- hsa-miR-490-3p
- hsa-miR-3160-3p
- hsa-miR-223-5p
- hsa-miR-7851-3p
- hsa-miR-485-5p
- hsa-miR-567
- hsa-miR-3924
- hsa-miR-6833-3p
- hsa-miR-6846-5p
- hsa-miR-589-5p
- hsa-miR-558
- hsa-miR-6816-5p
- hsa-miR-6884-5p
- hsa-miR-3180-3p
- hsa-miR-6852-5p
- hsa-miR-4768-5p
- hsa-miR-654-5p
- hsa-miR-4478
- hsa-miR-25-5p
- hsa-miR-4251
- hsa-miR-4433a-3p
- hsa-miR-6086
- hsa-miR-6848-5p
- hsa-miR-665
- hsa-miR-377-5p
- hsa-miR-424-3p
- hsa-miR-3180
- hsa-miR-7153-5p
- hsa-miR-6873-3p
- hsa-miR-329-5p
- hsa-miR-4488
- hsa-miR-146a-5p
- hsa-miR-6499-3p
- hsa-miR-7977
- hsa-miR-7110-3p
- hsa-miR-3929
- hsa-miR-335-3p
- hsa-miR-6769a-5p
- hsa-miR-4267
- hsa-miR-548ad-3p
- hsa-miR-1237-5p
- hsa-miR-6769b-5p
- hsa-miR-658
- hsa-miR-6817-3p
- hsa-miR-6809-3p
- hsa-miR-146b-5p
- hsa-miR-4697-5p
- hsa-miR-3196
- hsa-miR-637
